Organism: Rattus norvegicus
Source: TransmiR v3, ChIP-seq

Level 1: binding at a predicted promoter (2):
rno-mir-128-1, rno-mir-709

Level 2: binding at a promoter supported by high-throughput data (1):
rno-mir-301a

Transcription factor: Srebf1 (sterol regulatory element binding transcription factor 1)
